Organism: Homo sapiens
Source: Harmonizome dataset DISEASES Text-mining Gene-Disease Association Evidence Scores 2025
Set type: disease
Association: gene-disease associations from automated text-mining of biomedical literature
Measurement: association by text-mining

Genes (94):
- SLPI (secretory leukocyte peptidase inhibitor)
- LMLN (leishmanolysin like peptidase)
- CD4 (CD4 molecule)
- CXCL8 (C-X-C motif chemokine ligand 8)
- LTF (lactotransferrin)
- IL6 (interleukin 6)
- IL1B (interleukin 1 beta)
- LGMN (legumain)
- CCL20 (C-C motif chemokine ligand 20)
- CCR5 (C-C motif chemokine receptor 5)
- TNF (tumor necrosis factor)
- IL10 (interleukin 10)
- IFNG (interferon gamma)
- CCL5 (C-C motif chemokine ligand 5)
- TLR2 (toll like receptor 2)
- CAMP (cathelicidin antimicrobial peptide)
- CCL4 (C-C motif chemokine ligand 4)
- TLR4 (toll like receptor 4)
- DEFB4A (defensin beta 4A)
- LTB4R (leukotriene B4 receptor)
- MIF (macrophage migration inhibitory factor)
- TLR3 (toll like receptor 3)
- LTB4R2 (leukotriene B4 receptor 2)
- CTSL (cathepsin L)
- IL17A (interleukin 17A)
- CXCL10 (C-X-C motif chemokine ligand 10)
- CCL2 (C-C motif chemokine ligand 2)
- IL4 (interleukin 4)
- IL2 (interleukin 2)
- IL1A (interleukin 1 alpha)
- CCL3 (C-C motif chemokine ligand 3)
- HSPA4 (heat shock protein family A (Hsp70) member 4)
- CD8A (CD8 subunit alpha)
- MYB (MYB proto-oncogene, transcription factor)
- CSF2 (colony stimulating factor 2)
- KLK3 (kallikrein related peptidase 3)
- TUB (TUB bipartite transcription factor)
- FN1 (fibronectin 1)
- TFRC (transferrin receptor)
- IL13 (interleukin 13)
- ITIH4 (inter-alpha-trypsin inhibitor heavy chain 4)
- ALB (albumin)
- TPI1 (triosephosphate isomerase 1)
- POMP (proteasome maturation protein)
- GP5 (glycoprotein V platelet)
- CENPV (centromere protein V)
- ENTPD8 (ectonucleoside triphosphate diphosphohydrolase 8)
- ERVW-1 (endogenous retrovirus group W member 1, envelope)
- MBL2 (mannose binding lectin 2)
- ACOT7 (acyl-CoA thioesterase 7)
- TFR2 (transferrin receptor 2)
- ERV3-1 (endogenous retrovirus group 3 member 1, envelope)
- ERVFRD-1 (endogenous retrovirus group FRD member 1, envelope)
- IL5 (interleukin 5)
- PI3 (peptidase inhibitor 3)
- ATP7A (ATPase copper transporting alpha)
- LAP3 (leucine aminopeptidase 3)
- DEFB4B (defensin beta 4B)
- CRP (C-reactive protein)
- ACTN2 (actinin alpha 2)
- LTA (lymphotoxin alpha)
- VPS11 (VPS11 core subunit of CORVET and HOPS complexes)
- MAGEH1 (MAGE family member H1)
- LGALS3 (galectin 3)
- TLR9 (toll like receptor 9)
- FDX1 (ferredoxin 1)
- TLR5 (toll like receptor 5)
- MYD88 (MYD88 innate immune signal transduction adaptor)
- ISCU (iron-sulfur cluster assembly enzyme)
- CD209 (CD209 molecule)
- HSPD1 (heat shock protein family D (Hsp60) member 1)
- TGFB1 (transforming growth factor beta 1)
- GAPDH (glyceraldehyde-3-phosphate dehydrogenase)
- IFNB1 (interferon beta 1)
- CCL11 (C-C motif chemokine ligand 11)
- IL18 (interleukin 18)
- NTSR1 (neurotensin receptor 1)
- TLR6 (toll like receptor 6)
- ATP12A (ATPase H+/K+ transporting non-gastric alpha2 subunit)
- ATP4A (ATPase H+/K+ transporting subunit alpha)
- NFKB1 (nuclear factor kappa B subunit 1)
- DEFB103A (defensin beta 103A)
- CTSD (cathepsin D)
- PPP1R36 (protein phosphatase 1 regulatory subunit 36)
- PGLS (6-phosphogluconolactonase)
- TLR1 (toll like receptor 1)
- RBIS (ribosomal biogenesis factor)
- DDN (dendrin)
- NFU1 (NFU1 iron-sulfur cluster scaffold)
- POLR2A (RNA polymerase II subunit A)
- DEFB1 (defensin beta 1)
- CASP3 (caspase 3)
- MPEG1 (macrophage expressed 1)
- ANXA5 (annexin A5)

Gene list: Trichomoniasis
A parasitic protozoa infectious disease that is caused by singled-celled protozoan parasites Trichomonas vaginalis or Trichomonas tenax, which infect the urogenital tract and mouth respectively. (Human Disease Ontology, DOID_1947)
